vas deferens
Caenorhabditis elegans, WormEnrichr library Anatomy AutoRIF Predicted zscore

Set type: genes predicted for the term from their co-expression with genes already linked to it

Genes (200):
abts-3, acr-12, acr-2, acy-1, acy-2, aex-3, apt-9, arcp-1, B0222.1, bug-1, C01C4.2, C06E7.2, C12D5.4, C34B4.3, cal-4, capa-1, cha-1, che-12, che-7, clh-2, clip-1, cmk-1, cpna-5, cyp-34A3, daf-3,
degt-1, del-1, dgk-5, DH11.5, dmsr-1, dop-3, dop-5, eri-12, exp-2, F02C12.2, F10E7.9, F28E10.1, F43C9.2, F44G4.7, F54G2.1, F57C7.4, flp-27, flp-9, frpr-2, gar-1, gar-2, gbb-2, gcy-18, gcy-32, gcy-8,
glc-3, glr-1, glr-5, gpr-158, H01G02.3, H11E01.3, hlh-30, hpk-1, ift-139, ilcr-1, ins-3, ins-30, irk-1, irld-40, K02F2.5, K04E7.1, K05F1.6, K09E4.4, kcnl-1, kcnl-3, kcnl-4, klp-13, klp-4, kvs-1, kvs-2,
lad-2, ldb-1, lgc-36, lgc-38, lgc-39, lgc-4, lgc-57, lgc-58, lge-1, lim-4, lron-5, lron-6, madd-4, mec-1, mec-17, mec-18, mec-2, mec-3, mec-7, mec-9, mfsd-6, mps-1, mpz-1, mtd-1, nca-2,
ncam-1, nep-21, nhr-1, nhr-258, nhr-46, nlp-21, nlp-99, npr-16, npr-18, npr-2, npr-26, npr-27, npr-29, nrx-1, nssp-58, nsy-1, odr-2, oig-5, osm-10, osm-5, pde-1, pde-4, pdf-1, pgal-1, pghm-1,
pitp-1, plc-1, pmk-2, ptp-3, qui-1, R02D5.6, R13H4.5, R13H4.7, R13H7.2, rbf-1, rga-6, sbt-1, scd-2, ser-2, shk-1, shl-1, sipa-1, slo-2, snet-1, snt-4, sol-1, sphr-1, sra-12, sri-2, srsy-2,
srw-10, sue-1, syd-1, T06E4.7, T06G6.3, T08G11.3, T09A5.14, T13H5.1, T27A10.2, T28D6.5, tag-180, tbc-18, tig-2, tmc-1, tmem-132, trk-1, tsp-7, twk-17, twk-43, tyra-3, unc-10, unc-104, unc-13, unc-14, unc-18,
unc-2, unc-25, unc-36, unc-41, unc-46, unc-58, unc-73, unc-77, unc-79, unc-80, unc-86, unc-9, W02C12.2, W03G11.4, W05H12.1, wdr-54, xbx-9, Y106G6G.2, Y73F8A.5, ZC443.4, ZC581.9, ZK1067.4, ZK265.7, ZK54.3, znf-474
